# nitronate monooxygenase activity

Organism: Candida parapsilosis CDC317
Source: Gene Ontology annotations
Aspect: molecular function
Evidence codes: IEA electronic annotation

Catalysis of the reaction: ethylnitronate + O2 = acetaldehyde + nitrite.

Genes annotated directly (1):
- CPAR2_703310 (putative nitronate monooxygenase): enables, IEA

Identifier: GO:0018580
Synonyms: nitronate:oxygen 2-oxidoreductase (nitrite-forming) activity
Parent terms: is a oxidoreductase activity, acting on single donors with incorporation of molecular oxygen, incorporation of one atom of oxygen (internal monooxygenases or internal mixed function oxidases)
